Organism: Homo sapiens
Source: Enrichr library Jensen COMPARTMENTS
Set type: proteins located in a subcellular compartment
Resource: http://compartments.jensenlab.org/

Genes (34):
- ATP11A (ATPase phospholipid transporting 11A)
- ATP5F1E (ATP synthase F1 subunit epsilon)
- ATP5IF1 (ATP synthase inhibitory factor subunit 1)
- ATPAF1 (ATP synthase mitochondrial F1 complex assembly factor 1)
- CLPP (caseinolytic mitochondrial matrix peptidase proteolytic subunit)
- CSNK2A1 (casein kinase 2 alpha 1)
- CYP26A1 (cytochrome P450 family 26 subfamily A member 1)
- DECR1 (2,4-dienoyl-CoA reductase 1)
- DRAP1 (DR1 associated protein 1)
- GPR152 (G protein-coupled receptor 152)
- HSPD1 (heat shock protein family D (Hsp60) member 1)
- IDH1 (isocitrate dehydrogenase (NADP(+)) 1)
- IDH2 (isocitrate dehydrogenase (NADP(+)) 2)
- IL2RG (interleukin 2 receptor subunit gamma)
- MDH1 (malate dehydrogenase 1)
- MGAM (maltase-glucoamylase)
- MT-TM (mitochondrially encoded tRNA methionine)
- MT-TV (mitochondrially encoded tRNA valine)
- NFYA (nuclear transcription factor Y subunit alpha)
- NFYB (nuclear transcription factor Y subunit beta)
- NFYC (nuclear transcription factor Y subunit gamma)
- NTSR1 (neurotensin receptor 1)
- OMA1 (OMA1 zinc metallopeptidase)
- PDCL3 (phosducin like 3)
- PRDX5 (peroxiredoxin 5)
- RPS18 (ribosomal protein S18)
- RPS2 (ribosomal protein S2)
- SKIC2 (SKI2 subunit of superkiller complex)
- SLC45A2 (solute carrier family 45 member 2)
- SPX (spexin hormone)
- TRARG1 (trafficking regulator of GLUT4 (SLC2A4) 1 (gene/pseudogene))
- UQCRFS1 (ubiquinol-cytochrome c reductase, Rieske iron-sulfur polypeptide 1)
- VPS72 (vacuolar protein sorting 72 homolog)
- WDTC1 (WD and tetratricopeptide repeats 1)

Set: Chloroplast ATP synthase complex
